Organism: Homo sapiens
Source: miEAA, GO Annotations indirect mature

microRNAs (42):
- hsa-miR-6805-3p
- hsa-miR-4667-5p
- hsa-miR-6766-5p
- hsa-miR-6769b-5p
- hsa-miR-4700-5p
- hsa-miR-6769a-5p
- hsa-miR-3144-5p
- hsa-miR-637
- hsa-miR-4651
- hsa-miR-3194-3p
- hsa-miR-6752-5p
- hsa-miR-6745
- hsa-miR-1229-5p
- hsa-miR-363-5p
- hsa-miR-92a-3p
- hsa-miR-7110-5p
- hsa-miR-92b-3p
- hsa-miR-608
- hsa-miR-32-5p
- hsa-miR-6748-5p
- hsa-miR-4257
- hsa-miR-6847-5p
- hsa-miR-330-5p
- hsa-miR-6842-5p
- hsa-miR-326
- hsa-miR-338-3p
- hsa-miR-6732-5p
- hsa-miR-3191-3p
- hsa-let-7b-5p
- hsa-miR-4652-5p
- hsa-miR-8089
- hsa-miR-7155-5p
- hsa-miR-5691
- hsa-miR-18a-3p
- hsa-miR-4483
- hsa-miR-6810-5p
- hsa-miR-197-5p
- hsa-miR-1293
- hsa-miR-8065
- hsa-miR-3907
- hsa-miR-3132
- hsa-miR-6756-5p

microRNA set: AIP1-IRE1 complex (GO:1990597)
